GO term: GTP-dependent polyribonucleotide 5'-hydroxyl-kinase activity
Species: Aspergillus nidulans FGSC A4
Database: Gene Ontology annotations
Description: Catalysis of the reaction: GTP + 5'-dephospho-RNA = GDP + 5'-phospho-RNA.
Identifier: GO:0051730
Synonyms: GTP-dependent polyribonucleotide kinase activity; GTP-dependent RNA 5'-hydroxyl-kinase activity; GTP-dependent RNA kinase activity
Parent terms: is a GTP-dependent polynucleotide 5'-hydroxyl-kinase activity
Aspect: molecular function
Evidence codes: IEA electronic annotation

Genes annotated directly (1):
- ANIA_01296 (tRNA ligase): enables, IEA
